# polysome binding

Organism: Homo sapiens
Source: miEAA, miRPathDB GO Molecular function mature

microRNAs (3):
- hsa-let-7a-5p
- hsa-miR-4467
- hsa-miR-93-3p
